Relations of Homo sapiens PCSK5 in MSigDB transcription factor motif sets, through Pathway Commons

PCSK5 has its expression controlled by ELK1; ESRRA; FOXF2; NFE2L1; POU1F1; RUNX1; RUNX2; SP1; SPI1.